Organism: Homo sapiens
Source: Enrichr library Rummagene transcription factors
Set type: gene sets mined from supplementary tables of open-access papers
Resource: https://rummagene.com/

Genes (41):
P2RY4, KLF6, TRUB1, DZIP1L, LRPPRC, PUDP, ACTR3, TNFRSF10C, TNFRSF10D, AKAP5, ZNG1B, ZNG1C, RNASEL, SOAT2, RNF2, GALK1, CCL15, RTP3, PCBP1, FAM43B, KLK13, PPP1R12B, CCL23, ZNG1E, PCDHA13,
ZSCAN25, ZNG1A, TNFRSF10A, BMP2, MADCAM1, ANGPT4, APBA1, CYBA, RPE65, GPR137B, ICA1L, SLC39A12, RPS6KL1, ZNG1F, SPINT1, TNFRSF10B

Gene list: PMC3470785-NIHMS377161-supplement-3.pdf-646-NFYA NFYA
Study: PMC3470785
